# ABCA12

Organism: Homo sapiens
Source: miEAA, miRTarBase mature

microRNAs (18):
hsa-miR-329-3p, hsa-miR-642b-3p, hsa-miR-6734-3p, hsa-miR-660-5p, hsa-miR-362-3p, hsa-miR-6887-3p, hsa-miR-1295b-5p, hsa-miR-4287, hsa-miR-6730-3p, hsa-miR-642a-3p, hsa-miR-3679-3p, hsa-miR-1249-3p, hsa-miR-1912-3p, hsa-miR-4685-3p, hsa-miR-5088-3p, hsa-miR-335-5p, hsa-miR-4482-5p, hsa-miR-3130-5p
